Organism: Mus musculus
Source: miEAA, miRWalk GO mature

microRNAs (21):
- mmu-miR-425-5p
- mmu-miR-301b-3p
- mmu-miR-30e-5p
- mmu-miR-340-5p
- mmu-miR-7b-5p
- mmu-miR-297a-5p
- mmu-miR-124-3p
- mmu-miR-26a-5p
- mmu-miR-149-5p
- mmu-miR-190a-5p
- mmu-miR-136-5p
- mmu-miR-34b-5p
- mmu-let-7b-5p
- mmu-miR-15a-5p
- mmu-miR-205-5p
- mmu-miR-24-3p
- mmu-miR-134-5p
- mmu-miR-541-5p
- mmu-miR-181a-5p
- mmu-miR-9-5p
- mmu-miR-324-3p

microRNA set: GO0043547 positive regulation of gtpase activity
